# positive regulation of activation of membrane attack complex

Organism: Mus musculus
Source: Gene Ontology annotations
Aspect: biological process
Evidence codes: IMP mutant phenotype

Any process that activates, maintains or increases the frequency, rate or extent of the activation of the membrane attack complex components of the complement cascade.

Genes annotated directly (2):
- C3 (complement component 3): involved in, IMP PMID:15611275
- C6 (complement component 6): involved in, IMP PMID:15611275

Identifier: GO:0001970
Synonyms: positive regulation of activation of MAC; positive regulation of MAC assembly; positive regulation of MAC formation; positive regulation of membrane attack complex assembly; positive regulation of membrane attack complex formation; up regulation of activation of membrane attack complex
Parent terms: is a regulation of activation of membrane attack complex; is a positive regulation of complement activation
Regulates: positively regulates activation of membrane attack complex
